Organism: Drosophila melanogaster
Source: Gene Ontology annotations
Aspect: biological process
Evidence codes: IBA biological aspect of ancestor

Genes annotated directly (1):
- Akt (Akt kinase): involved in, IBA

GO term: positive regulation of blood vessel endothelial cell migration
Any process that activates or increases the frequency, rate or extent of the migration of the endothelial cells of blood vessels.
Identifier: GO:0043536
Synonyms: up regulation of blood vessel endothelial cell migration; up-regulation of blood vessel endothelial cell migration; upregulation of blood vessel endothelial cell migration
Parent terms: is a positive regulation of endothelial cell migration; is a regulation of blood vessel endothelial cell migration
Regulates: positively regulates blood vessel endothelial cell migration
